acetylgalactosaminyltransferase activity
Homo sapiens, Gene Ontology annotations

Catalysis of the transfer of an N-acetylgalactosaminyl residue from UDP-N-acetyl-galactosamine to an oligosaccharide.

Identifier: GO:0008376
Synonyms: GalNAc transferase activity
Parent terms: is a UDP-glycosyltransferase activity; is a hexosyltransferase activity
Child terms with annotated genes: (N-acetylneuraminyl)-galactosylglucosylceramide N-acetylgalactosaminyltransferase activity (1); glycoprotein-fucosylgalactoside alpha-N-acetylgalactosaminyltransferase activity (1); polypeptide N-acetylgalactosaminyltransferase activity (19); N-acetyl-beta-glucosaminyl-derivative 4-beta-N-acetylgalactosaminyltransferase activity (2); alpha-1,4-N-acetylgalactosaminyltransferase activity (1); N-acetylneuraminylgalactosylglucosylceramide beta-1,4-N-acetylgalactosaminyltransferase activity (1); glucuronylgalactosylproteoglycan 4-beta-N-acetylgalactosaminyltransferase activity (3); glucuronosyl-N-acetylgalactosaminyl-proteoglycan 4-beta-N-acetylgalactosaminyltransferase activity (5); galactosylgalactosylglucosylceramide beta-D-acetylgalactosaminyltransferase activity (1); globoside alpha-N-acetylgalactosaminyltransferase activity (1)
Aspect: molecular function
Evidence codes: EXP inferred from experiment; IBA biological aspect of ancestor; IDA direct assay; IEA electronic annotation; ISS sequence or structural similarity; TAS traceable author statement

Genes annotated directly (7):
- B4GALNT3 (beta-1,4-N-acetyl-galactosaminyltransferase 3): enables, IDA PMID:12966086; IBA; IEA
- B3GALNT2 (beta-1,3-N-acetylgalactosaminyltransferase 2): enables, IDA PMID:23929950; TAS
- CSGALNACT1 (chondroitin sulfate N-acetylgalactosaminyltransferase 1): enables, IDA PMID:11514575; IEA; ISS PMID:11788602
- B4GALNT1 (beta-1,4-N-acetyl-galactosaminyltransferase 1): enables, IBA; IEA
- CSGALNACT2 (chondroitin sulfate N-acetylgalactosaminyltransferase 2): enables, IDA PMID:11788602; IEA
- B4GALNT4 (beta-1,4-N-acetyl-galactosaminyltransferase 4): enables, IDA PMID:15044014; IBA; IEA
- B4GALNT2 (beta-1,4-N-acetyl-galactosaminyltransferase 2 (SID blood group)): enables, IDA PMID:12678917; IDA PMID:14688233; TAS; IBA; 1 more

Shown not to apply (2):
- CHPF (chondroitin polymerizing factor)
- CHPF2 (chondroitin polymerizing factor 2): enables, EXP PMID:41298522; IDA PMID:41298522

Further genes annotated to more specific terms (26):
GALNT5, GALNT11, GALNT10, GALNT17, GALNT18, GALNT13, GALNT7, GALNT9, GALNT6, GALNT3, B3GALNT1, GALNTL6, GALNT8, CHSY1, EXTL2, GALNT2, CHPF, GALNT4, CHSY3, GBGT1, GALNT16, GALNT1, ABO, GALNT15, GALNT14,
GALNT12
